Organism: Macaca mulatta
Source: Gene Ontology annotations
Aspect: molecular function
Evidence codes: IBA biological aspect of ancestor; IEA electronic annotation

Genes annotated directly (1):
- DGLUCY: enables, IBA; IEA

GO term: D-glutamate cyclase activity
Catalysis of the reaction: D-glutamate = 5-oxo-D-proline + H2O.
Identifier: GO:0047820
Parent terms: is a cyclase activity; is a hydro-lyase activity
